PMC4470057-12943 2015 398 MOESM7 ESM.xls-probes KD Inh In common-SYMBOL AR
Homo sapiens, Enrichr library Rummagene transcription factors

Study: PMC4470057
Set type: gene sets mined from supplementary tables of open-access papers
Resource: https://rummagene.com/

Genes (452):
A2M, ABHD17C, ACOX2, ACTA2, ADAM19, ADCY1, ADGRG1, ADGRG6, ADGRV1, AFAP1L1, AHR, AIG1, AIRE, AKAP7, AKR1D1, ALCAM, ALDOC, ALPG, ALPI, ALPP, AMOT, AMPH, ANKDD1A, ANKRA2, ANTXR1,
ANXA1, APBB3, APOD, APOE, ARHGEF6, ASCL1, ASIC1, ASIC4, ATL1, ATP1A2, ATP2B4, ATP6V1B1, B3GALNT1, BAMBI, BASP1, BBOX1, BCAN, BCL6, BHLHE40, BIRC5, BLZF1, BRWD1, BTG2, BUB3, C2CD4B,
CACNG7, CADM4, CAT, CATSPER2, CCBE1, CCDC86, CCL2, CCN1, CCN2, CCN4, CD44, CD68, CDAN1, CDH4, CDK5RAP3, CDK6, CDKN1A, CEMIP, CEND1, CENPM, CENPV, CFAP74, CGNL1, CHL1, CHRNA9,
CITED2, CLASP2, CLEC11A, CLEC2D, CLIC4, CLYBL, CMKLR2, CMTM7, CNR1, CNRIP1, COBL, COL11A1, COL16A1, COL1A2, COL20A1, COL5A1, COL5A2, CPE, CPNE4, CRABP2, CREB1, CSF2RA, CSPG5, CSRP1, CSRP2,
CTHRC1, CTNNAL1, CTNND2, CUEDC1, CYTH2, DAPP1, DDAH2, DDIT4, DDIT4L, DEF8, DENR, DKK3, DLL1, DLL3, DMC1, DNAJC28, DPF3, DPP7, DRAXIN, DTL, DUSP23, DUSP5, DUSP6, DYNLT3, E2F7,
EDNRB, EEF1A2, EIF1AX, EIF1AY, EIF2AK4, ELMO1, EMP1, ENC1, ENSA, ERBB3, EZH2, FAM107B, FAM156A, FAM156B, FAM162A, FAM89A, FCRLA, FEN1, FEZ1, FGFR3, FGFRL1, FIBIN, FJX1, FKTN, FNBP1,
FOS, FOXN3, FOXO4, FRZB, FST, FYN, FZD4, FZD7, GABBR1, GABBR2, GAD1, GALC, GAS7, GASK1B, GDF15, GJA1, GLRX, GNB4, GNG2, GOLIM4, GPC2, GPM6A, GPX7, GRB10, GRIA2,
GRIK1, GSTM1, GSTM2, GSTM5, H1-0, H2BC5, HAGHL, HAPLN1, HEPACAM, HES5, HEY1, HEY2, HLA-DRA, HMGN2, HOMER2, HOPX, HRK, HSD17B7, IDS, IFFO1, IFI44L, IFIT1, IFIT1B, IGFBP3, IGFBP5,
IL10, IL11RA, IL13RA2, IL17RD, IL18, INIP, INPPL1, INSYN2A, ITM2C, JAG1, JMJD1C, KAT2B, KBTBD11, KCND2, KCNJ10, KCNJ16, KCNJ2, KCNMA1, KRABD5, LAMB1, LEP, LGALS3, LILRA1, LILRA2, LILRA3,
LILRA4, LILRA6, LILRB1, LILRB2, LILRB5, LINGO1, LIPG, LMO2, LMO4, LPAR2, LPAR4, LRATD2, LRIG1, LRRN1, LRRN3, LY96, LZTS1, MAF, MALT1, MAP1LC3A, MAP3K7CL, MAPT, MASP1, MATN2, MCM8,
MCMDC2, MDK, MGP, MIGA1, MKLN1, MMP9, MPC1, MRAP2, MRPL1, MST1, MST1L, MTMR11, MYL12A, MYL12B, MYO1B, MYT1, NCAN, NCAPG, NCKAP5, NDRG1, NDRG2, NECTIN3, NETO2, NIBAN1, NKAIN4,
NMRAL1, NPTX2, NRCAM, NT5E, NTRK2, NUBPL, NUP188, OCIAD1, OCIAD2, OLFM1, P2RX7, PABPC1L, PCDH17, PCDHB5, PCNA, PCYOX1, PDE4C, PDP1, PDPN, PILRB, PIP4K2B, PITPNM1, PKIB, PLCG1, PLP1,
PLPP2, PLPPR1, PLS3, PMEPA1, PMP22, PNCK, PNPT1, POC1B, POFUT1, POLA2, POLR1H, POSTN, PPA2, PPP2R2B, PPP2R3B, PRCP, PRIM1, PROM1, PRP4K, PRPF3, PRRX1, PRSS23, PSMG1, PTGFRN, PTPRO,
QPRT, RAB32, RAB3IL1, RAPGEF4, RAPGEF5, RBM3, RFTN2, RGCC, RHBDF1, RLBP1, RNF182, RPE65, RPL39L, RPS4X, RTN1, S100A10, SAT1, SCG2, SCRG1, SEMA3A, SEMA5A, SFRP2, SHC2, SHC4, SHCBP1,
SHISAL1, SHROOM2, SINHCAF, SIRT2, SLC10A4, SLC11A2, SLC12A2, SLC16A12, SLC18B1, SLC1A3, SLC25A51, SLC25A52, SLC33A2, SLC35E1, SLC40A1, SLC44A1, SLC44A4, SLC47A1, SLC47A2, SLC4A4, SLC4A5, SLN, SMARCA5, SMARCD3, SNAP25,
SNRPB2, SOCS2, SORBS2, SORL1, SPARCL1, SPOCK1, SPON1, SPP1, SPTLC1, SRI, SSPN, ST6GAL1, STK36, STMN4, SUB1, SULF2, SULT1A1, SULT1A2, SULT1A3, SULT1A4, TAF15, TAGLN2, TBX2, TCEAL7, TCIM,
TEDC1, TENT5C, TFPI, TFPI2, TGFA, TGIF1, THBS2, TLE4, TMEM178A, TMEM267, TNC, TNFAIP6, TNFRSF12A, TNFRSF21, TNFRSF25, TNFSF14, TPM2, TRIB3, TSHZ2, TSPAN33, TSPAN7, TUBA1C, TXNIP, TYMS, UBE2E2,
UGP2, UHRF1, ULK1, UPF2, UPP1, USP49, VARS2, VCAM1, VSTM2B, WLS, WSB1, WWC1, YJU2B, ZDHHC11, ZDHHC11B, ZFPM1, ZNF22, ZNF436, ZNF486, ZNF506, ZNF518B, ZNF652, ZNF679, ZNF692, ZNF722,
ZNF735, ZNF786
